FANCONI ANEMIA COMPLEMENTATION GROUP
Homo sapiens, Enrichr library ClinVar 2025

Set type: genes associated with a disease
Resource: https://www.ncbi.nlm.nih.gov/clinvar/

Genes (25):
- BRCA1 (BRCA1 DNA repair associated)
- BRCA2 (BRCA2 DNA repair associated)
- BRIP1 (BRCA1 interacting DNA helicase 1)
- DCTN5 (dynactin subunit 5)
- ERCC4 (ERCC excision repair 4, endonuclease catalytic subunit)
- FANCA (FA complementation group A)
- FANCB (FA complementation group B)
- FANCC (FA complementation group C)
- FANCD2 (FA complementation group D2)
- FANCE (FA complementation group E)
- FANCF (FA complementation group F)
- FANCG (FA complementation group G)
- FANCI (FA complementation group I)
- FANCL (FA complementation group L)
- FANCM (FA complementation group M)
- PALB2 (partner and localizer of BRCA2)
- POLGARF (POLG alternative reading frame)
- RAD51 (RAD51 recombinase)
- RAD51C (RAD51 paralog C)
- SLX4 (SLX4 structure-specific endonuclease subunit)
- UBE2T (ubiquitin conjugating enzyme E2 T)
- VCP (valosin containing protein)
- VRK2 (VRK serine/threonine kinase 2)
- XRCC2 (X-ray repair cross complementing 2)
- ZNF276 (zinc finger protein 276)
